# PMC6112260 F9

Organism: Homo sapiens
Source: Enrichr library PFOCR Pathways 2023
Set type: genes read from a pathway figure of a published paper
Resource: https://pfocr.wikipathways.org/

Genes (52):
CFD, CSNK2A1, DDX17, DDX19B, EIF3CL, EMC6, FLNA, FNDC4, GIT2, GM10499, GM8909, H2-BL, H2-D1, H2-DMA, H2-K1, H2-Q1, H2-Q10, H2-Q2, H2-Q4, H2-Q6, H2-Q7, HLA-A, HLA-DMA, MED20, MED23,
MSN, MYH3, NAALADL2, OTULIN, PDE3B, PURA, RNF149, RPL12, RPL31, RPL36, RPL36-PS12, RPL5, RPL7A, RPL8, RPS14, RPS15, RPS16, RPS25, RPS28, RPS4X, RPS9, SET, SQLE, TRA, TUBB6,
TUBB8, YWHAE

Study: PMC6112260
